Organism: Mus musculus
Source: miEAA, GO Annotations indirect mature

microRNAs (31):
- mmu-miR-3089-5p
- mmu-miR-125a-3p
- mmu-miR-3078-5p
- mmu-miR-92a-3p
- mmu-miR-129-1-3p
- mmu-miR-5135
- mmu-miR-3085-3p
- mmu-miR-323-3p
- mmu-miR-5125
- mmu-miR-3474
- mmu-miR-3064-5p
- mmu-miR-140-5p
- mmu-miR-674-5p
- mmu-miR-137-3p
- mmu-miR-1199-5p
- mmu-miR-544-3p
- mmu-miR-298-5p
- mmu-miR-3470b
- mmu-miR-1896
- mmu-miR-3473d
- mmu-miR-1954
- mmu-miR-709
- mmu-miR-1195
- mmu-miR-190a-5p
- mmu-miR-129-2-3p
- mmu-miR-665-3p
- mmu-miR-24-3p
- mmu-miR-3110-5p
- mmu-miR-214-3p
- mmu-miR-3087-3p
- mmu-miR-26a-5p

microRNA set: pronucleus (GO:0045120)
